regulation of lipid storage
Gallus gallus, Gene Ontology annotations

Any process that modulates the rate, frequency or extent of lipid storage. Lipid storage is the accumulation and maintenance in cells or tissues of lipids, compounds soluble in organic solvents but insoluble or sparingly soluble in aqueous solvents. Lipid reserves can be accumulated during early developmental stages for mobilization and utilization at later stages of development.

Identifier: GO:0010883
Parent terms: is a regulation of cellular process
Regulates: regulates lipid storage
Child terms with annotated genes: positive regulation of lipid storage (15); regulation of cholesterol storage (7); negative regulation of lipid storage (5); regulation of triglyceride storage (5)
Aspect: biological process
Evidence codes: IBA biological aspect of ancestor; IEA electronic annotation

Genes annotated directly (3):
- FTO (FTO, alpha-ketoglutarate dependent dioxygenase): involved in, IBA; IEA
- NR1H3 (nuclear receptor subfamily 1 group H member 3): involved in, IBA
- SIRT1 (sirtuin 1): involved in, IEA

Further genes annotated to more specific terms (19):
- A0A8V0X8L8
- A0A8V1A4S8
- ABCG1 (ATP binding cassette subfamily G member 1)
- ACACB (acetyl-CoA carboxylase beta)
- APOB (apolipoprotein B)
- CD36 (CD36 molecule)
- IKBKE (inhibitor of nuclear factor kappa B kinase subunit epsilon)
- ITGAV (integrin subunit alpha V)
- ITGB3 (integrin subunit beta 3)
- LPL (lipoprotein lipase)
- PLA2G10 (phospholipase A2 group X)
- PLIN2 (perilipin 2)
- PLIN3 (perilipin 3)
- PLIN4 (perilipin 4)
- PLIN5 (perilipin 5)
- PPARA (peroxisome proliferator activated receptor alpha)
- SCARB1 (scavenger receptor class B member 1)
- SREBF2 (sterol regulatory element binding transcription factor 2)
- ZC3H12A (zinc finger CCCH-type containing 12A)
